cd2
Homo sapiens, Harmonizome dataset GeneRIF Biological Term Annotations

CD2 molecule. CD2 is a surface antigen of the human T-lymphocyte lineage that is expressed on all peripheral blood T cells (summarized by Sewell et al., 1986 [PubMed 3490670]). It is one of the earliest T-cell markers, being present on more than 95% of thymocytes; it is also found on some natural killer cells but not on B lymphocytes. Monoclonal antibodies directed against CD2 inhibit the formation of rosettes with sheep erythrocytes, indicating that CD2 is the erythrocyte receptor or is closely associated with it.[supplied by OMIM, Jul 2010] (NCBI Entrez Gene Database, 914)

Set type: biological term
Association: gene-biological term associations from literature-supported statements describing functions of genes
Measurement: association by literature curation

Genes (40):
- CD244 (CD244 molecule)
- IL10 (interleukin 10)
- CD2 (CD2 molecule)
- ITGB4 (integrin subunit beta 4)
- IL7R (interleukin 7 receptor)
- CXCL8 (C-X-C motif chemokine ligand 8)
- CD2AP (CD2 associated protein)
- KCNH2 (potassium voltage-gated channel subfamily H member 2)
- ITGAL (integrin subunit alpha L)
- CCND2 (cyclin D2)
- WAS (WASP actin nucleation promoting factor)
- ACO1 (aconitase 1)
- CACNA1G (calcium voltage-gated channel subunit alpha1 G)
- PLCG1 (phospholipase C gamma 1)
- EGR3 (early growth response 3)
- PTPN6 (protein tyrosine phosphatase non-receptor type 6)
- NANOG (Nanog homeobox)
- MAPK1 (mitogen-activated protein kinase 1)
- CAV1 (caveolin 1)
- FYN (FYN proto-oncogene, Src family tyrosine kinase)
- TNNC1 (troponin C1, slow skeletal and cardiac type)
- IL2RA (interleukin 2 receptor subunit alpha)
- CD28 (CD28 molecule)
- CD58 (CD58 molecule)
- FTL (ferritin light chain)
- CD2BP2 (CD2 cytoplasmic tail binding protein 2)
- CACNA1H (calcium voltage-gated channel subunit alpha1 H)
- ANPEP (alanyl aminopeptidase, membrane)
- PSTPIP1 (proline-serine-threonine phosphatase interacting protein 1)
- SLC30A8 (solute carrier family 30 member 8)
- CD38 (CD38 molecule)
- FCGR3A (Fc gamma receptor IIIa)
- SLC30A5 (solute carrier family 30 member 5)
- CFTR (CF transmembrane conductance regulator)
- CAPZA1 (capping actin protein of muscle Z-line subunit alpha 1)
- MAPK3 (mitogen-activated protein kinase 3)
- FOXP3 (forkhead box P3)
- CD48 (CD48 molecule)
- BECN1 (beclin 1)
- SH3KBP1 (SH3 domain containing kinase binding protein 1)
